microRNA set: ACAGUAU
Species: Rattus norvegicus
Database: miEAA, miRBase Seed family mature

microRNAs (1):
- rno-miR-144-3p
